AGGGAAC
Homo sapiens, miEAA, miRBase Seed family mature

microRNAs (2):
- hsa-miR-6822-5p
- hsa-miR-6750-5p
